Organism: Homo sapiens
Source: miEAA, GO Annotations indirect mature

microRNAs (117):
- hsa-let-7c-3p
- hsa-let-7e-5p
- hsa-miR-103a-3p
- hsa-miR-106a-5p
- hsa-miR-106b-5p
- hsa-miR-107
- hsa-miR-1229-3p
- hsa-miR-1250-3p
- hsa-miR-1253
- hsa-miR-129-5p
- hsa-miR-1305
- hsa-miR-130a-3p
- hsa-miR-130b-3p
- hsa-miR-134-3p
- hsa-miR-1343-3p
- hsa-miR-145-5p
- hsa-miR-1468-3p
- hsa-miR-155-5p
- hsa-miR-17-5p
- hsa-miR-190a-3p
- hsa-miR-19a-3p
- hsa-miR-19b-3p
- hsa-miR-20a-5p
- hsa-miR-20b-5p
- hsa-miR-21-5p
- hsa-miR-221-5p
- hsa-miR-223-5p
- hsa-miR-23b-3p
- hsa-miR-26b-5p
- hsa-miR-297
- hsa-miR-29a-3p
- hsa-miR-301a-3p
- hsa-miR-301b-3p
- hsa-miR-30b-5p
- hsa-miR-3163
- hsa-miR-335-5p
- hsa-miR-340-5p
- hsa-miR-342-3p
- hsa-miR-34a-5p
- hsa-miR-34c-5p
- hsa-miR-3613-3p
- hsa-miR-3622a-3p
- hsa-miR-3622b-3p
- hsa-miR-3666
- hsa-miR-371a-5p
- hsa-miR-371b-5p
- hsa-miR-372-5p
- hsa-miR-373-5p
- hsa-miR-375-3p
- hsa-miR-377-5p
- hsa-miR-3924
- hsa-miR-3925-3p
- hsa-miR-4277
- hsa-miR-4295
- hsa-miR-4311
- hsa-miR-4423-5p
- hsa-miR-448
- hsa-miR-449a
- hsa-miR-449b-5p
- hsa-miR-454-3p
- hsa-miR-4633-5p
- hsa-miR-4659a-3p
- hsa-miR-4659a-5p
- hsa-miR-4659b-3p
- hsa-miR-4659b-5p
- hsa-miR-4768-5p
- hsa-miR-4776-3p
- hsa-miR-484
- hsa-miR-494-3p
- hsa-miR-5011-5p
- hsa-miR-511-3p
- hsa-miR-5195-3p
- hsa-miR-519a-3p
- hsa-miR-519b-3p
- hsa-miR-519c-3p
- hsa-miR-519d-3p
- hsa-miR-526b-3p
- hsa-miR-548ac
- hsa-miR-548aj-5p
- hsa-miR-548au-3p
- hsa-miR-548aw
- hsa-miR-548az-5p
- hsa-miR-548bb-3p
- hsa-miR-548d-3p
- hsa-miR-548f-5p
- hsa-miR-548g-5p
- hsa-miR-548h-3p
- hsa-miR-548t-5p
- hsa-miR-548x-5p
- hsa-miR-548z
- hsa-miR-5590-5p
- hsa-miR-567
- hsa-miR-5693
- hsa-miR-607
- hsa-miR-616-5p
- hsa-miR-6501-5p
- hsa-miR-656-3p
- hsa-miR-6758-3p
- hsa-miR-676-5p
- hsa-miR-6783-3p
- hsa-miR-6789-3p
- hsa-miR-6800-3p
- hsa-miR-6809-3p
- hsa-miR-6833-3p
- hsa-miR-6843-3p
- hsa-miR-6848-3p
- hsa-miR-6867-5p
- hsa-miR-6868-5p
- hsa-miR-6873-3p
- hsa-miR-6875-3p
- hsa-miR-7114-5p
- hsa-miR-744-3p
- hsa-miR-766-3p
- hsa-miR-7849-3p
- hsa-miR-8066
- hsa-miR-8073
- hsa-miR-93-5p

microRNA set: Gtr1-Gtr2 GTPase complex (GO:1990131)
